HVCN1 (Homo sapiens): relations recorded in curated interaction databases

HVCN1 interacts with ASAH1 (BioGRID) [PMID 33961781]; ATF1 (BioGRID) [PMID 30021884]; ATG16L1 (BioGRID) [PMID 30196744]; CD63 (BioGRID) [PMID 33961781]; CHEK1 (BioGRID) [PMID 33961781]; CREB3 (BioGRID) [PMID 21516116]; CST1 (IntAct/BioGRID) [PMID 26186194, 28514442]; CST2 (BioGRID) [PMID 26186194]; DOK2 (IntAct/BioGRID) [PMID 26186194, 28514442]; FAM91A1 (BioGRID) [PMID 33961781]; FUS (IntAct/BioGRID) [PMID 30021884]; GSDME (BioGRID) [PMID 33961781]; JCHAIN (IntAct/BioGRID) [PMID 28514442]; KIF5B (BioGRID) [PMID 33961781]; KIF5C (BioGRID) [PMID 33961781]; KLC4 (BioGRID) [PMID 33961781]; KLHDC10 (BioGRID) [PMID 33961781]; KLK6 (IntAct) [PMID 32814053]; LMNA (BioGRID) [PMID 33961781]; MUCL1 (IntAct/BioGRID) [PMID 26186194, 28514442]; NECTIN2 (BioGRID) [PMID 33961781]; OXLD1 (IntAct/BioGRID) [PMID 26186194, 28514442]; PIGR (IntAct/BioGRID) [PMID 26186194, 28514442]; PYCR3 (BioGRID) [PMID 33961781]; STXBP1 (BioGRID) [PMID 33961781].
HVCN1 interacts with STXBP2 (BioGRID) [PMID 33961781]; TANK (BioGRID) [PMID 33961781]; TBK1 (BioGRID) [PMID 33961781]; TTYH1 (BioGRID) [PMID 33961781]; UQCC1 (BioGRID) [PMID 33961781]; VPS45 (BioGRID) [PMID 33961781].